Organism: Aspergillus nidulans FGSC A4
Source: Gene Ontology annotations
Aspect: biological process
Evidence codes: IBA biological aspect of ancestor

Genes annotated directly (1):
- cysD: involved in, IBA

GO term: L-homocysteine biosynthetic process
The chemical reactions and pathways resulting in the formation of L-homocysteine.
Identifier: GO:0071269
Synonyms: L-homocysteine anabolism; L-homocysteine biosynthesis; L-homocysteine formation; L-homocysteine synthesis
Parent terms: is a sulfur amino acid biosynthetic process; is a serine family amino acid biosynthetic process; is a homocysteine metabolic process; is a non-proteinogenic amino acid biosynthetic process
